Organism: Homo sapiens
Source: MSigDB 2026.2.Hs, Human Phenotype Ontology

Members (7):
AK2, ALDH3A2, COG4, G6PC3, IL7R, SERAC1, SPINK5

Set: HP_NEONATAL_SEPSIS
Neonatal sepsis. Systemic inflammatory response to infection in newborn babies. [PMID:4067741]
Exact source: HP:0040187
